heart mesenchyme
Mus musculus, Alliance of Genome Resources curated wild-type expression

Identifier: EMAPA:36438
Parent terms: is a cardiovascular system mesenchyme; part of heart
Aspect: anatomical structure

Genes expressed here (37):
- Acta2 (actin alpha 2, smooth muscle, aorta): (TS22, immunohistochemistry) PMID:11066038; (TS21, immunohistochemistry) PMID:11066038
- Nkx2-5 (NK2 homeobox 5): (TS15, RNA in situ) PMID:16709898; (TS14, RNA in situ) PMID:12141427
- Thbd (thrombomodulin): (TS13, knock-in reporter) PMID:8681807
- Ptprc (protein tyrosine phosphatase receptor type C): (TS19, immunohistochemistry) PMID:17383624
- Itgam (integrin alpha M): (TS19, immunohistochemistry) PMID:20069263; (TS21, immunohistochemistry) PMID:20069263
- Cxcl12 (C-X-C motif chemokine ligand 12): (TS17, RNA in situ) PMID:21924257
- Pdpn (podoplanin): (TS19, immunohistochemistry) PMID:17441204
- Flna (filamin, alpha): (TS21, immunohistochemistry) PMID:20549728; (TS19, immunohistochemistry) PMID:20549728
- Lyve1 (lymphatic vessel endothelial hyaluronan receptor 1): (TS19, immunohistochemistry) PMID:17383624; (TS21, immunohistochemistry) PMID:17383624; 2 more
- Prrx1 (paired related homeobox 1): (TS22, RNA in situ) PMID:34092116
- Lhx9 (LIM homeobox protein 9): (TS20, immunohistochemistry) PMID:18577233
- Pecam1 (platelet/endothelial cell adhesion molecule 1): (TS20, immunohistochemistry) PMID:17383624; (TS21, immunohistochemistry) PMID:17383624
- Pgk1 (phosphoglycerate kinase 1): (TS23, RNA in situ) PMID:18228199
- Sox9 (SRY (sex determining region Y)-box 9): (TS15, immunohistochemistry) PMID:35904801
- Ltbp1 (latent transforming growth factor beta binding protein 1): (TS15, immunohistochemistry) PMID:9931372
- Isl1 (ISL1 transcription factor, LIM/homeodomain): (TS17, RNA in situ) PMID:16709898; (TS15, RNA in situ) PMID:16709898
- Vegfa (vascular endothelial growth factor A): (TS17, RNA in situ) PMID:31754927
- Smad9 (SMAD family member 9): (TS22, knock-in reporter) PMID:16765933; (TS24, knock-in reporter) PMID:16765933
- Angpt1 (angiopoietin 1): (TS15, RNA in situ) PMID:9683559; (TS13, RNA in situ) PMID:9683559; 1 more
- Osr1 (odd-skipped related transcription factor 1): (TS14, RNA in situ) PMID:11520675
- Mest (mesoderm specific transcript): (TS15, RNA in situ); (TS20, RNA in situ) PMID:7550314; 1 more
- Npr3 (natriuretic peptide receptor 3): (TS19, knock-in reporter) PMID:27056912
- Lrp2 (low density lipoprotein receptor-related protein 2): (TS21, immunohistochemistry) PMID:26822476; (TS17, immunohistochemistry) PMID:26822476; 2 more
- Dchs1 (dachsous cadherin related 1): (TS19, knock-in reporter) PMID:40497950
- Foxc1 (forkhead box C1): (TS21, RNA in situ) PMID:10474162; (TS18, RNA in situ) PMID:10474162
- Pcna (proliferating cell nuclear antigen): (TS19, immunohistochemistry) PMID:16709898
- Tcf21 (transcription factor 21): (TS22, knock-in reporter) PMID:22687751
- Tbx18 (T-box18): (TS17, RNA in situ) PMID:16709898; (TS15, RNA in situ) PMID:16709898
- Hspg2 (perlecan (heparan sulfate proteoglycan 2)): (TS17, immunohistochemistry) PMID:12142349
- Erg (ETS transcription factor): (TS15, immunohistochemistry) PMID:35904801
- Hapln1 (hyaluronan and proteoglycan link protein 1): (TS21, immunohistochemistry) PMID:17822691
- Itgb2 (integrin beta 2): (TS19, immunohistochemistry) PMID:20069263; (TS17, immunohistochemistry) PMID:20069263; 1 more
- H19 (H19, imprinted maternally expressed transcript): (TS20, RNA in situ) PMID:31678627
- Vcan (versican): (TS21, immunohistochemistry) PMID:17822691
- Itgax (integrin alpha X): (TS21, immunohistochemistry) PMID:20069263; (TS19, immunohistochemistry) PMID:20069263
- Inhba (inhibin beta-A): (TS18, RNA in situ) PMID:9707328
- Itgal (integrin alpha L): (TS19, immunohistochemistry) PMID:20069263; (TS21, immunohistochemistry) PMID:20069263
